# phytanic acid degradation pathway

Organism: Rattus norvegicus
Source: Rat Genome Database Pathway Ontology annotations
Evidence codes: ISO sequence orthology

Those metabolic reactions involved in the oxidation of phytanic acid, a branched chain fatty acid. Phytanic acid alpha-oxidation in the peroxisome results in pristanic acid, which can then follow a beta degradation pathway.

Genes annotated directly: ISO from SMPDB (6):
- Abcd1 (ATP binding cassette subfamily D member 1)
- Abcd2 (ATP binding cassette subfamily D member 2)
- Aldh3a2 (aldehyde dehydrogenase 3 family, member A2)
- Hacl1 (2-hydroxyacyl-CoA lyase 1)
- Phyh (phytanoyl-CoA 2-hydroxylase)
- Slc27a2 (solute carrier family 27 member 2)

Identifier: PW:0002564
Parent terms: is a fatty acid alpha degradation pathway
